SLC35G3
Homo sapiens, miEAA, miRTarBase mature

microRNAs (14):
- hsa-miR-23a-3p
- hsa-miR-181b-5p
- hsa-miR-653-3p
- hsa-miR-4262
- hsa-miR-23b-3p
- hsa-miR-335-3p
- hsa-miR-4420
- hsa-miR-181b-3p
- hsa-miR-181c-5p
- hsa-miR-181b-2-3p
- hsa-miR-130a-5p
- hsa-miR-181a-5p
- hsa-miR-23c
- hsa-miR-181d-5p
